Chodsigoa caovansunga: curated Gene Ontology annotations
Source: UniProt-GOA
Evidence codes: ISS sequence or structural similarity

mitochondrial inner membrane (cellular component, GO:0005743)
- MT-CYB (Cytochrome b): located in, ISS
